Organism: Arabidopsis thaliana
Source: Gene Ontology annotations
Aspect: biological process
Evidence codes: IBA biological aspect of ancestor; IMP mutant phenotype

Genes annotated directly (1):
- AT2G19880 (Nucleotide-diphospho-sugar transferases superfamily protein): acts upstream of or within, IMP PMID:26313010 | involved in, IBA

GO term: glucosylceramide biosynthetic process
The chemical reactions and pathways resulting in the formation of glucosylceramides, any compound composed of a ceramide backbone covalently linked to a glucose. The glucose can be further elongated with the sequential addition of various carbohydrate units.
Identifier: GO:0006679
Synonyms: glucosylceramide anabolism; glucosylceramide biosynthesis; glucosylceramide formation; glucosylceramide synthesis
Parent terms: is a glucosylceramide metabolic process; is a glycosphingolipid biosynthetic process; is a ceramide biosynthetic process
